proteolysis
Mus musculus, Gene Ontology annotations

The hydrolysis of proteins into smaller polypeptides and/or amino acids by cleavage of their peptide bonds.

Identifier: GO:0006508
Synonyms: peptidolysis
Parent terms: is a protein metabolic process
Child terms with annotated genes: protein processing (239); membrane protein proteolysis (40); self proteolysis (11)
Aspect: biological process
Evidence codes: IBA biological aspect of ancestor; IC inferred by curator; IDA direct assay; IEA electronic annotation; IGI genetic interaction; IMP mutant phenotype; ISA sequence alignment; ISO sequence orthology; ISS sequence or structural similarity; NAS non-traceable author statement; RCA reviewed computational analysis

Genes annotated directly (107):
- Adam1a (a disintegrin and metallopeptidase domain 1a): involved in, NAS PMID:12095680; IEA; IBA
- Adam1b (a disintegrin and metallopeptidase domain 1b): involved in, NAS PMID:12095680; IEA; IBA
- Adam33 (a disintegrin and metallopeptidase domain 33): involved in, NAS PMID:11814695; IEA; IBA
- Adamts13 (ADAM metallopeptidase with thrombospondin type 1 motif 13): acts upstream of or within, IDA PMID:15136581 | involved in, IEA; IBA; ISO
- Adamts20 (ADAM metallopeptidase with thrombospondin type 1 motif 20): acts upstream of or within, IDA PMID:12562771; IDA PMID:18454205 | involved in, IEA; IBA
- Adamts4 (ADAM metallopeptidase with thrombospondin type 1 motif 4): acts upstream of or within, IDA PMID:15192113; IDA (has input Coch) PMID:23684986 | involved in, IEA; IBA
- Adamts7 (ADAM metallopeptidase with thrombospondin type 1 motif 7): acts upstream of or within, IDA PMID:15192113 | involved in, IEA; IBA
- Adamts9 (ADAM metallopeptidase with thrombospondin type 1 motif 9): acts upstream of or within, IDA PMID:18454205; ISO | involved in, IEA; IBA
- Bace1 (beta-site APP cleaving enzyme 1): acts upstream of or within, IDA PMID:15123597 | involved in, IEA; ISS; ISO
- Capn1 (calpain 1): acts upstream of or within, IMP (occurs in mammary gland; has input Lamp2) PMID:22555453 | involved in, NAS PMID:16411745; IEA; ISS; IBA; 1 more
- Capn2 (calpain 2): involved in, IDA PMID:22711986; NAS PMID:28319173; IEA; IBA; 1 more
- Capn3 (calpain 3): acts upstream of or within, IDA PMID:15138196 | involved in, IDA PMID:20460380; IEA; IBA; ISO
- Capn7 (calpain 7): involved in, IMP PMID:14981075; IEA; IBA
- Capns1 (calpain, small subunit 1): involved in, NAS PMID:16411745; NAS PMID:28319173
- Casp12 (caspase 12): acts upstream of or within, RCA PMID:12819136 | involved in, IEA
- Casp14 (caspase 14): acts upstream of or within, RCA PMID:12819136 | involved in, IEA
- Casp2 (caspase 2): acts upstream of or within, RCA PMID:12819136 | involved in, IEA
- Casp3 (caspase 3): acts upstream of or within, RCA PMID:12819136 | involved in, IEA; IBA; ISO
- Casp4 (caspase 4, apoptosis-related cysteine peptidase): acts upstream of or within, RCA PMID:12819136 | involved in, IEA
- Casp6 (caspase 6): acts upstream of or within, RCA PMID:12819136 | involved in, IEA; ISO
- Casp7 (caspase 7): acts upstream of or within, RCA PMID:12819136 | involved in, IEA; ISO
- Casp9 (caspase 9): acts upstream of or within, RCA PMID:12819136 | involved in, IEA
- Cndp1 (carnosine dipeptidase 1): acts upstream of or within, IDA PMID:24891507; ISO PMID:12473676; ISO PMID:24891507 | involved in, IBA
- Cndp2 (CNDP dipeptidase 2): acts upstream of or within, IDA PMID:1235912; ISO PMID:12473676 | involved in, IBA
- Cpb1 (carboxypeptidase B1): acts upstream of or within, ISO | involved in, IEA
- Cpq (carboxypeptidase Q): involved in, ISS; IBA; ISO; IEA
- Ctrb1 (chymotrypsinogen B1): acts upstream of or within, IDA PMID:1820020 | involved in, IEA; IBA
- Ctrc (chymotrypsin C): acts upstream of or within, ISO | involved in, IEA; IBA
- Ctrl (chymotrypsin-like): acts upstream of or within, IDA (occurs in pancreas) PMID:1820020 | involved in, IEA
- Cts7 (cathepsin 7): acts upstream of or within, ISA PMID:10885754 | involved in, IEA
- Cts8 (cathepsin 8): acts upstream of or within, ISA PMID:10885754 | involved in, IEA; ISO
- Ctsa (cathepsin A): involved in, IEA; ISS (has input Lamp2; occurs in lysosomal membrane); ISO
- Ctsc (cathepsin C): involved in, IMP PMID:20435891; IEA; ISO
- Ctsd (cathepsin D): acts upstream of or within, IC (occurs in granule cell; occurs in cerebellum) PMID:15588329 | involved in, IEA; IBA; ISO
- Ctsg (cathepsin G): acts upstream of or within, ISO | involved in, IEA; ISS; ISO
- Ctsh (cathepsin H): involved in, IMP PMID:20435891; IEA; ISS; ISO
- Ctsl (cathepsin L): involved in, IDA PMID:18957203; IEA; ISS; ISO
- Ctss (cathepsin S): acts upstream of or within, IDA PMID:11854359 | involved in, IEA; ISO
- Cwh43 (cell wall biogenesis 43 C-terminal homolog): acts upstream of or within, IMP PMID:34380733
- Dld (dihydrolipoamide dehydrogenase): acts upstream of or within, IDA PMID:17404228
- Dpep3 (dipeptidase 3): acts upstream of or within, IDA PMID:12738806 | involved in, IEA
- Elane (elastase, neutrophil expressed): acts upstream of or within, ISO | involved in, IEA; IBA; ISO
- Endou (endonuclease, polyU-specific): involved in, ISS; IEA; ISO
- Erap1 (endoplasmic reticulum aminopeptidase 1): acts upstream of or within, IDA PMID:23610143 | involved in, IEA; IBA
- Fam111a (family with sequence similarity 111, member A): involved in, ISS; ISO
- Fap (fibroblast activation protein): involved in, IEA; ISS; IBA; ISO
- Folh1 (folate hydrolase 1): acts upstream of or within, IDA PMID:21908619 | involved in, IEA
- Habp2 (hyaluronic acid binding protein 2): acts upstream of or within, ISO | involved in, IEA; IBA
- Htra1 (HtrA serine peptidase 1): involved in, IDA PMID:15206957; IEA; IBA
- Htra2 (HtrA serine peptidase 2): involved in, IMP (has input Mul1; part of cellular response to oxidative stress; has input Mul1; part of negative regulation of type 2 mitophagy) PMID:24709290; IEA; IBA; ISO
- Htra3 (HtrA serine peptidase 3): involved in, IDA PMID:15206957; IEA; IBA; ISO
- Klk1b21 (kallikrein 1-related peptidase b21): acts upstream of or within, IDA PMID:11606460 | involved in, IEA
- Klk1b24 (kallikrein 1-related peptidase b24): involved in, NAS PMID:11082197; IEA
- Klk1b27 (kallikrein 1-related peptidase b27): involved in, IDA PMID:11082197; IEA
- Klk1b5 (kallikrein 1-related peptidase b5): acts upstream of or within, IDA PMID:24352040 | involved in, IEA
- Lactb (lactamase, beta): involved in, ISS; IBA; IEA; ISO
- Lgmn (legumain): acts upstream of or within, IDA PMID:12775715; IMP (occurs in brain) PMID:18374643 | involved in, IDA PMID:9742219; IEA
- Lonp1 (lon peptidase 1, mitochondrial): acts upstream of or within, IDA PMID:12657466 | involved in, IEA
- Malt1 (MALT1 paracaspase): involved in, IDA PMID:25282160; IEA; ISO
- Mcpt4 (mast cell protease 4): involved in, IDA PMID:12900518; IEA
- Mmp13 (matrix metallopeptidase 13): involved in, IMP PMID:17987127; IEA
- Mmp24 (matrix metallopeptidase 24): involved in, IMP PMID:19805319; IEA
- Mmp25 (matrix metallopeptidase 25): acts upstream of or within, ISO | involved in, IEA
- Mmp3 (matrix metallopeptidase 3): involved in, IMP (has input Park7; part of cellular response to oxidative stress) PMID:20969476; IEA; ISO
- Mmp7 (matrix metallopeptidase 7): acts upstream of or within, IDA PMID:20056603; IMP PMID:20056603 | involved in, IEA; ISO
- Naalad2 (N-acetylated alpha-linked acidic dipeptidase 2): acts upstream of or within, IDA (occurs in testis) PMID:21908619 | involved in, IEA
- Pappa2 (pappalysin 2): acts upstream of or within, ISO | involved in, IBA; IEA; ISO
- Parl (presenilin associated, rhomboid-like): involved in, IMP (has input Pink1) PMID:21138942; IGI with UniProtKB:Q9H300 PMID:21426348; IEA; ISO
- Pcolce (procollagen C-endopeptidase enhancer protein): acts upstream of or within, IDA PMID:7523404 | involved in, IBA
- Pcsk2 (proprotein convertase subtilisin/kexin type 2): acts upstream of or within, IMP PMID:12859669 | involved in, IEA; ISO
- Pepd (peptidase D): involved in, ISS; IBA; IEA; ISO
- Pgpep1 (pyroglutamyl-peptidase I): acts upstream of or within, ISO PMID:12651114 | involved in, IEA
- Pip (prolactin induced protein): involved in, IBA; ISO
- Plat (plasminogen activator, tissue): acts upstream of or within, IDA PMID:15372073 | involved in, IEA
- Pm20d2 (peptidase M20 domain containing 2): acts upstream of or within, IDA PMID:24891507; ISO PMID:24891507 | involved in, IEA
- Prss12 (serine protease 12 neurotrypsin (motopsin)): acts upstream of or within, IDA PMID:17223089; IMP PMID:17586728; IMP PMID:18230682 | involved in, IEA
- Prss2 (serine protease 2): involved in, IEA; ISS; IBA
- Prss28 (serine protease 28): acts upstream of or within, IMP PMID:17156484 | involved in, IEA; IBA
- Prss29 (serine protease 29): acts upstream of or within, IDA PMID:17156484; IMP PMID:17156484 | involved in, IEA; IBA
- Prss30 (serine protease 30): involved in, IEA; ISS; IBA; ISO
- Prss32 (serine protease 32): acts upstream of or within, IC PMID:14583634 | involved in, IEA; IBA
- Prss33 (serine protease 33): acts upstream of or within, IC PMID:14583634 | involved in, IEA; IBA; ISO
- Prss34 (serine protease 34): acts upstream of or within, IC PMID:14583634 | involved in, IEA
- Prss36 (serine protease 36): acts upstream of or within, IC PMID:15536082 | involved in, IEA
- Prss56 (serine protease 56): involved in, IDA PMID:21532570; IEA; IBA
- Psmb11 (proteasome (prosome, macropain) subunit, beta type, 11): acts upstream of or within, ISO PMID:17540904
- Psmb5 (proteasome (prosome, macropain) subunit, beta type 5): acts upstream of or within, ISO PMID:17540904
- Rnpepl1 (arginyl aminopeptidase (aminopeptidase B)-like 1): involved in, IEA; ISS; IBA; ISO
- Sprtn (SprT-like N-terminal domain): involved in, ISS; IEA; ISO
- St14 (suppression of tumorigenicity 14 (colon carcinoma)): involved in, IDA PMID:11567025; IEA; ISO
- Sval2 (seminal vesicle antigen-like 2): involved in, IBA; ISO
- Svbp (small vasohibin binding protein): involved in, IDA PMID:29146868; ISO
- Tmprss11c (transmembrane protease, serine 11c): involved in, IDA PMID:18215125; IEA
- Tmprss11d (transmembrane protease, serine 11d): involved in, IDA PMID:24227843; IEA; ISO
- Tmprss11e (transmembrane protease, serine 11e): involved in, IDA PMID:15328353; IEA
- Tmprss2 (transmembrane protease, serine 2): involved in, IDA PMID:24227843; IEA; ISO
- Tmprss6 (transmembrane serine protease 6): involved in, IEA; ISS
- Tmprss7 (transmembrane serine protease 7): involved in, IDA PMID:15853774; IEA
- Tmprss9 (transmembrane protease, serine 9): acts upstream of or within, IDA PMID:16872279 | involved in, IEA
- Tpp1 (tripeptidyl peptidase I): involved in, IEA; IBA; ISO; ISS PMID:14609438
- Tpsab1 (tryptase alpha/beta 1): acts upstream of or within, IDA PMID:9395536 | involved in, IEA; IBA
- Tysnd1 (trypsin domain containing 1): involved in, ISS; IEA; ISO
- Ufsp2 (UFM1-specific peptidase 2): involved in, IBA; IEA; ISO
- Vash1 (vasohibin 1): involved in, IDA PMID:29146868; IEA; ISO
- Vash2 (vasohibin 2): involved in, IDA PMID:29146868; IEA; ISO
- Xpnpep1 (X-prolyl aminopeptidase (aminopeptidase P) 1, soluble): involved in, ISS; ISO; IEA
- Xpnpep3 (X-prolyl aminopeptidase 3, mitochondrial): involved in, IBA; IEA; ISO

Genes annotated directly: involved in, IEA; ISO (42):
Mbl2, F7, Prss50, Mmp14, Dpp3, Casp8, Mmp12, F9, Cfi, Clpp, Phex, F2, Mmp2, Ctsk, Mmp1b, Casp1, Ctsj, BC051665, Ctsb, Atg4d, Apeh, Masp1, Ren1, Ren2, Cts3,
Trabd2b, Bmp1, Ggt5, Klkb1, Ctsm, Afg3l2, Colec10, Prss22, Ctsz, Mmp16, Klk12, Tmprss5, F12, Tasp1, Atg4c, Masp2, Mmel1

Genes annotated directly: involved in, IEA (204):
Prss53, Mmp27, Cflar, Tmprss11a, Mmp11, 4930486L24Rik, Klk6, Cirop, Bace2, Klk8, Ctsr, Mmp10, Pmpcb, Prss27, Oma1, Cpn1, Mcpt9, Ctso, Agbl5, Prep, Gzma, Afg3l1, Prss59, F11, Klk1b22,
Lta4h, Prss47, Klk1b9, Senp8, Senp2, Klk4, Klk10, Nln, Senp6, Agtpbp1, Mcptl, Cym, Gzmf, Mmp20, Spg7, Semp2l2b, Pcsk7, Lvrn, Gzmn, Immp1l, Mcpt8, Scrn3, C1s2, Espl1, Ace2,
Immp2l, Semp2l1, Prss23, Ece2, Pcsk9, Dpp7, Klk15, Mmp23, Cntnap5a, Klk1b1, Cma2, Tmprss11f, Gm4787, Tll2, Mmp17, Eef1ece2, Gzme, Mbtps2, Agbl2, Klk1b8, Prss16, Agbl1, Thop1, Klk1b11, Psmd8,
Ace3, Cpd, Pigk, Klk1b3, Senp3, C2, Tinagl1, Prss37, Metap2, Ctsq, Prss55, Egfbp2, Agbl3, Klk1b16, Pcsk5, Gzmk, Corin, Adgb, Prss8, Mep1b, Lonp2, Prss58, Prss41, Ovch2, Adam9,
C1rl, Tpp2, Ece1, Prss3b, Ace, Clec4a3, Tmprss15, Semp2l2a, Adam4, Ctsw, Mcpt2, Gzmb, Gzmg, C1rb, Prepl, Amz2, Astl, Plau, Cpm, Pcsk1, Cfd, Dpep1, Scpep1, Agbl4, Uqcrc2,
Asprv1, Aph1a, Mcpt1, Pmpca, Aph1b, Tmprss11b, Cpz, Pcsk6, Gzmc, Rbp3, Amz1, Acr, Aebp1, Metap1, Tinag, Ctsf, Scrn2, Senp1, Adamts17, Cma1, Tmprss3, Enpep, Klk1, Ctsll3, Klk13,
Klk7, Prcp, Scrn1, Mipep, Adam30, Mmp28, Furin, C1s1, Pcsk4, Cpe, Klk11, Klk5, Cts6, Cpvl, Adam10, Mst1, Dpp6, Mep1a, Adam34, Gm61961, Gzmm, Cfb, Mmp15, Hgfac, Mmp19,
Gzmd, Klk9, Tmprss13, Prss51, Adam6a, Adam19, C1ra, Kel, Dpep2, Fcnb, Aph1c, Tmprss12, Dpp10, Klk1b4, Zmpste24, Ecel1, Prss52, 1810009J06Rik, Tmprss11g, Anpep, Blmh, Tll1, Lmln, Mmp21, Metap1d,
Klk1b26, Hgf, Senp7, Senp5

Genes annotated directly: involved in, IEA; IBA (94):
- Ermp1 (endoplasmic reticulum metallopeptidase 1)
- Cpa6 (carboxypeptidase A6)
- Proz (protein Z, vitamin K-dependent plasma glycoprotein)
- Adam28 (a disintegrin and metallopeptidase domain 28)
- Adamts6 (ADAM metallopeptidase with thrombospondin type 1 motif 6)
- Adam20 (a disintegrin and metallopeptidase domain 20)
- Pgc (progastricsin (pepsinogen C))
- Lnpep (leucyl/cystinyl aminopeptidase)
- Cpa1 (carboxypeptidase A1, pancreatic)
- Adamts14 (ADAM metallopeptidase with thrombospondin type 1 motif 14)
- Prss1l (serine protease 1 (trypsin 1) like)
- Yme1l1 (YME1-like 1 (S. cerevisiae))
- Cpb2 (carboxypeptidase B2)
- Try5 (trypsin 5)
- Prss43 (serine protease 43)
- Adam32 (a disintegrin and metallopeptidase domain 32)
- Prss39 (serine protease 39)
- Cela1 (chymotrypsin-like elastase family, member 1)
- Dpp8 (dipeptidylpeptidase 8)
- Adamdec1 (ADAM-like, decysin 1)
- Adamts5 (ADAM metallopeptidase with thrombospondin type 1 motif 5)
- Pepf (pepsinogen F)
- Capn12 (calpain 12)
- Cpa5 (carboxypeptidase A5)
- Capn5 (calpain 5)
- Adamts3 (ADAM metallopeptidase with thrombospondin type 1 motif 3)
- Capn9 (calpain 9)
- Nrdc (nardilysin convertase)
- Tpsb2 (tryptase beta 2)
- Adam22 (a disintegrin and metallopeptidase domain 22)
- Adamts18 (ADAM metallopeptidase with thrombospondin type 1 motif 18)
- Cela3a (chymotrypsin-like elastase family, member 3A)
- Adam7 (a disintegrin and metallopeptidase domain 7)
- Adam2 (a disintegrin and metallopeptidase domain 2)
- Ddi2 (DNA-damage inducible protein 2)
- Adam26a (ADAM metallopeptidase domain 26A)
- Prss38 (serine protease 38)
- Capn13 (calpain 13)
- Adamts10 (ADAM metallopeptidase with thrombospondin type 1 motif 10)
- Dnpep (aspartyl aminopeptidase)
- Cpa2 (carboxypeptidase A2, pancreatic)
- Adam24 (ADAM metallopeptidase domain 24)
- Adamts2 (ADAM metallopeptidase with thrombospondin type 1 motif 2)
- Adam5 (a disintegrin and metallopeptidase domain 5)
- Adam25 (ADAM metallopeptidase domain 25)
- Napsa (napsin A aspartic peptidase)
- Cela2a (chymotrypsin-like elastase family, member 2A)
- Capn15 (calpain 15)
- Prss21 (serine protease 21)
- Adam39 (a disintegrin and metallopeptidase domain 39)
- Try4 (trypsin 4)
- Adamts16 (ADAM metallopeptidase with thrombospondin type 1 motif 16)
- Adam23 (a disintegrin and metallopeptidase domain 23)
- Adamts8 (ADAM metallopeptidase with thrombospondin type 1 motif 8)
- Adamts19 (ADAM metallopeptidase with thrombospondin type 1 motif 19)
- Lap3 (leucine aminopeptidase 3)
- Try10 (trypsin 10)
- Adamts1 (ADAM metallopeptidase with thrombospondin type 1 motif 1)
- Cpa4 (carboxypeptidase A4)
- Nrip3 (nuclear receptor interacting protein 3)
- Adam34l (a disintegrin and metallopeptidase domain 34 like)
- Npepps (aminopeptidase puromycin sensitive)
- Adam15 (ADAM metallopeptidase domain 15)
- Adam8 (a disintegrin and metallopeptidase domain 8)
- Adamts15 (ADAM metallopeptidase with thrombospondin type 1 motif 15)
- Prss46 (serine protease 46)
- Adam29 (a disintegrin and metallopeptidase domain 29)
- Adam26b (a disintegrin and metallopeptidase domain 26B)
- Prss48 (serine protease 48)
- Prss45 (serine protease 45)
- Adam12 (ADAM metallopeptidase domain 12)
- Prss42 (serine protease 42)
- Prss40 (serine protease 40)
- Adam21 (a disintegrin and metallopeptidase domain 21)
- Prss54 (serine protease 54)
- Capn8 (calpain 8)
- Prss3l (serine protease 3 like)
- Rnpep (arginyl aminopeptidase (aminopeptidase B))
- Dpp9 (dipeptidylpeptidase 9)
- Adam11 (a disintegrin and metallopeptidase domain 11)
- Adamts12 (ADAM metallopeptidase with thrombospondin type 1 motif 12)
- Ddi1 (DNA-damage inducible 1)
- Capn11 (calpain 11)
- Npepl1 (aminopeptidase-like 1)
- Adam6b (a disintegrin and metallopeptidase domain 6B)
- Cela3b (chymotrypsin-like elastase family, member 3B)
- Prss3 (serine protease 3)
- Adam3 (ADAM metallopeptidase domain 3)
- Trhde (TRH-degrading enzyme)
- Gm2663 (predicted gene 2663)
- Tpsg1 (tryptase gamma 1)
- Cpa3 (carboxypeptidase A3, mast cell)
- Adam18 (a disintegrin and metallopeptidase domain 18)
- Prss44 (serine protease 44)

Genes annotated directly: involved in, IBA (7):
Nrip2, Pappa, Prrg1, Prrg2, Prrg3, Prrg4, Sva

Genes annotated directly: involved in, IEA; IBA; ISO (9):
- Capn10 (calpain 10)
- Ctse (cathepsin E)
- Dpp4 (dipeptidylpeptidase 4)
- F10 (coagulation factor X)
- Htra4 (HtrA serine peptidase 4)
- Ide (insulin degrading enzyme)
- Plg (plasminogen)
- Proc (protein C)
- Prtn3 (proteinase 3)

Genes annotated directly: involved in, IEA; ISS; ISO (10):
Hpn, Mmp8, Tmprss4, Prss57, Adam17, Mme, Mmp9, Mbtps1, Klk14, Pitrm1

Genes annotated directly: involved in, ISO (12):
Atg4a, Atg4b, C3, Cfh, Cfhr4, Clpx, Colec11, Cpne1, F3, F5, F8, Spcs3

Shown not to apply (3):
- Capn6 (calpain 6): involved in, IBA
- Cpxm2 (carboxypeptidase X, M14 family member 2): acts upstream of or within, IDA PMID:9809751
- Cpxm1 (carboxypeptidase X, M14 family member 1): acts upstream of or within, IDA PMID:10073577

Complexes and other annotated entities (2):
- M-Calpain complex: involved in, NAS PMID:28319173
- mu-Calpain complex: involved in, NAS PMID:16411745

Further genes annotated to more specific terms (90):
- Actmap (actin maturation protease)
- Adgrv1 (adhesion G protein-coupled receptor V1)
- Apoh (apolipoprotein H)
- Atp23 (ATP23 metallopeptidase and ATP synthase assembly factor homolog)
- Atp6ap2 (ATPase, H+ transporting, lysosomal accessory protein 2)
- Btrc (beta-transducin repeat containing protein)
- C2cd3 (C2 calcium-dependent domain containing 3)
- Ca10 (carbonic anhydrase 10)
- Chst8 (carbohydrate sulfotransferase 8)
- Cln3 (CLN3 lysosomal/endosomal transmembrane protein, battenin)
- Comp (cartilage oligomeric matrix protein)
- Cplane2 (ciliogenesis and planar polarity effector 2)
- Cstl1 (cystatin-like 1)
- Cuzd1 (CUB and zona pellucida-like domains 1)
- Dag1 (dystroglycan 1)
- Dhcr24 (24-dehydrocholesterol reductase)
- Dhh (desert hedgehog)
- Disp1 (dispatched RND transporter family member 1)
- Dync2h1 (dynein cytoplasmic 2 heavy chain 1)
- Ero1b (endoplasmic reticulum oxidoreductase 1 beta)
- Fga (fibrinogen alpha chain)
- Fgb (fibrinogen beta chain)
- Fgg (fibrinogen gamma chain)
- Fkrp (fukutin related protein)
- Fxn (frataxin)
- Ggt1 (gamma-glutamyltransferase 1)
- Gli3 (GLI-Kruppel family member GLI3)
- Gm7324 (predicted gene 7324)
- H13 (histocompatibility 13)
- H2bc1 (H2B clustered histone 1)
- Hid1 (HID1 domain containing)
- Hjv (hemojuvelin BMP co-receptor)
- Hp (haptoglobin)
- Hsp90b1 (heat shock protein 90, beta (Grp94), member 1)
- Ift172 (intraflagellar transport 172)
- Ihh (Indian hedgehog)
- Ins2 (insulin II)
- Mafb (MAF bZIP transcription factor B)
- Myc (Myc proto-oncogene, bHLH transcription factor)
- Myh9 (myosin, heavy polypeptide 9, non-muscle)
- Myrf (myelin regulatory factor)
- Myrfl (myelin regulatory factor-like)
- Naglu (alpha-N-acetylglucosaminidase (Sanfilippo disease IIIB))
- Ncstn (nicastrin)
- Nlrp1a (NLR family, pyrin domain containing 1A)
- Nlrp1b (NLR family, pyrin domain containing 1B)
- Ogt (O-linked N-acetylglucosamine (GlcNAc) transferase (UDP-N-acetylglucosamine:polypeptide-N-acetylglucosaminyl transferase))
- P2rx7 (purinergic receptor P2X, ligand-gated ion channel, 7)
- P4hb (prolyl 4-hydroxylase, beta polypeptide)
- Parp1 (poly (ADP-ribose) polymerase family, member 1)
- Pcsk1n (proprotein convertase subtilisin/kexin type 1 inhibitor)
- Pgk1 (phosphoglycerate kinase 1)
- Pidd1 (p53 induced death domain protein 1)
- Pik3c3 (phosphatidylinositol 3-kinase catalytic subunit type 3)
- Pisd (phosphatidylserine decarboxylase)
- Plaur (plasminogen activator, urokinase receptor)
- Prkcq (protein kinase C, theta)
- Psen1 (presenilin 1)
- Psen2 (presenilin 2)
- Psenen (presenilin enhancer gamma secretase subunit)
- Ptch1 (patched 1)
- Pthlh (parathyroid hormone-like peptide)
- Rbmx (RNA binding motif protein, X chromosome)
- Rbmxl1 (RNA binding motif protein, X-linked like-1)
- Rce1 (Ras converting CAAX endopeptidase 1)
- Ret (ret proto-oncogene)
- Rhbdd1 (rhomboid domain containing 1)
- Scg5 (secretogranin V)
- Sde2 (SDE2 telomere maintenance homolog (S. pombe))
- Sec11a (SEC11 homolog A, signal peptidase complex subunit)
- Sec11c (SEC11 homolog C, signal peptidase complex subunit)
- Shh (sonic hedgehog signaling molecule)
- Slc30a5 (solute carrier family 30 (zinc transporter), member 5)
- Slc30a8 (solute carrier family 30 (zinc transporter), member 8)
- Slc39a13 (solute carrier family 39 (metal ion transporter), member 13)
- Spcs1 (signal peptidase complex subunit 1 homolog (S. cerevisiae))
- Spcs2 (signal peptidase complex subunit 2 homolog (S. cerevisiae))
- Sppl2a (signal peptide peptidase like 2A)
- Sppl2b (signal peptide peptidase like 2B)
- Sppl2c (signal peptide peptidase 2C)
- Sppl3 (signal peptide peptidase 3)
- Srgn (serglycin)
- Stoml2 (stomatin (Epb7.2)-like 2)
- Tgfb1 (transforming growth factor, beta 1)
- Tm2d3 (TM2 domain containing 3)
- Usp17le (ubiquitin specific peptidase 17-like E)
- Vps35 (VPS35 retromer complex component)
- Vsir (V-set immunoregulatory receptor)
- Wdr72 (WD repeat domain 72)
- Yipf5 (Yip1 domain family, member 5)
